# cell differentiation

Organism: Saccharomyces cerevisiae S288C
Source: Gene Ontology annotations
Aspect: biological process
Evidence codes: IBA biological aspect of ancestor

The cellular developmental process in which a relatively unspecialized cell, e.g. embryonic or regenerative cell, acquires specialized structural and/or functional features that characterize a specific cell. Differentiation includes the processes involved in commitment of a cell to a specific fate and its subsequent development to the mature state.

Genes annotated directly: involved in, IBA (7):
YHP1 YOX1 MCK1 MRK1 RIM11 ROX1 PHO2

Further genes annotated to more specific terms (118):
ACT1, ADY3, ADY4, AMA1, AQY1, ARP2, ATG26, ATG45, BMH1, BMH2, BUD30, CDA1, CDA2, CHS3, CHS5, CRR1, CWP1, DIT1, DIT2, DON1, DTR1, EMI2, END3, ERV14, FKS1,
FKS3, FMP45, GAS2, GAS4, GIP1, GLC7, GPA2, GPB2, GSC2, IML3, IRC14, IRC18, IRC19, ISC10, LDO16, LDS1, LDS2, LOH1, MPC54, MRE11, MSO1, MSS4, MUM3, OSW1, OSW2,
OSW7, PAU8, PFS1, PMD1, QDR1, QDR3, RAS2, RHO1, RIM101, RIM21, RIM9, RPS9A, RRT12, RRT8, SDH5, SEC14, SEC2, SEC4, SET1, SET2, SHC1, SHE10, SHP1, SMA1, SMA2,
SMK1, SNC1, SNC2, SPO1, SPO14, SPO16, SPO19, SPO20, SPO21, SPO24, SPO71, SPO73, SPO74, SPO75, SPO77, SPR1, SPR28, SPR3, SPR6, SPS1, SPS100, SPS18, SPS19, SPS2, SPS22,
SPS4, SSO1, SSO2, SSP1, SSP2, SUR7, SWM1, TEP1, VID28, VPS13, VPS54, YLR269C, YNL194C, YNL296W, YOR338W, YPL205C, YSW1, YVH1

Identifier: GO:0030154
Parent terms: is a cellular developmental process
Child terms with annotated genes: cell development (120)
